Organism: Saccharomyces cerevisiae
Source: YeastEnrichr library GO Biological Process 2018
Set type: genes annotated to a Gene Ontology biological process

Genes (9):
- DIG1 (Dig1p)
- KAR4 (Kar4p)
- ISW2 (DNA translocase)
- STE12 (homeodomain family transcription factor STE12)
- DIG2 (Dig2p)
- ITC1 (Itc1p)
- PRR2 (serine/threonine protein kinase PRR2)
- PRR1 (serine/threonine protein kinase PRR1)
- YPL216W (uncharacterized protein)

Gene set: negative regulation of transcription by pheromones (GO:0045996)
